# NONHSAG048520

Organism: Homo sapiens
Source: miEAA, NPInter mature

microRNAs (4):
- hsa-miR-135b-5p
- hsa-miR-3167
- hsa-miR-370-3p
- hsa-miR-6893-3p
